Organism: Homo sapiens
Source: Harmonizome dataset GWAS Catalog SNP-Phenotype Associations
Set type: phenotype
Association: gene-phenotype associations by manual GWAS curation
Measurement: genetic association by data aggregation from genome-wide association and other genetic association studies

Genes (29):
LYZL2, ABCG2, RPS6KA2, CDKN3, ADAMTS3, ATXN7L1, PROM1, BOC, ABCB5, SIDT1, PLPPR5, NT5DC1, ELF4, PCDH9, LOC102723463, EXOC2, IL17D, DYM, CTNNA3, LOC102723325, SLC25A10, CHST9, MAP3K7CL, LOC100132731, SCN9A,
MYO16, APBB2, MTMR4, MPPED2

Set: Dental caries
Link: https://www.ebi.ac.uk/gwas/search?query=Dental caries
